# Dextrin

Organism: Homo sapiens
Source: Harmonizome dataset HMDB Metabolites of Enzymes
Set type: metabolite
Association: protein-metabolite associations by manual literature curation
Measurement: association by literature curation

Genes (7):
AGL AMY1A AMY2A AMY2B LYZL1 MGAM SI

Link: http://www.hmdb.ca/metabolites/HMDB06857
